Organism: Homo sapiens
Source: Harmonizome
Disease-gene interactions from manually curated literature

COLORBLINDNESS, PARTIAL, PROTAN SERIES: OPN1LW
  A type of anomalous trichromacy associated with defective long-wavelength-sensitive (L) cones, causing the sensitivity spectrum to be shifted toward medium wavelengths. This leads to difficulties especially in distinguishing red and green. (Human Phenotype Ontology, HP_0200018)
Femur Head Necrosis: COL2A1, POMC
Acropectoral syndrome: ACRPS
Senior Loken Syndrome: NPHP1
  An autosomal recessive genetic disease characterized by progressive wasting of the filtering unit of the kidney (nephronophthisis), with or without medullary cystic renal disease, and progressive eye disease. (Human Disease Ontology, DOID_0050576)
Autoimmune Lymphoproliferative Syndrome: NRAS, CASP8, FAS
  A hypersensitivity reaction type IV disease that is an inherited disorder in which the body cannot properly regulate the number of immune system cells (lymphocytes). It is characterized by the production of an abnormally large number of lymphocytes. Accumulation of excess lymphocytes results in enlargement of the lymph nodes, the liver, and the spleen. (Human Disease Ontology, DOID_6688)
Dyssomnias: RAI1
Charcot-Marie-Tooth Disease: HOXD10, MPZ, TRPV4, FIG4, PMP22
Legius syndrome: SPRED1
  Legius syndrome, also known as NF1-like syndrome, is a rare, genetic, skin pigmentation disorder characterized by multiple café-au-lait macules with or without axillary or inguinal freckling. (Orphanet Rare Disease Ontology, Orphanet_137605)
Keratomalacia: RBP4
Oculoauricular Syndrome: HMX1
Darier Disease: ATP2A2
Pendred syndrome: SLC26A4
  Pendred syndrome (PDS) is a clinically variable genetic disorder characterized by bilateral sensorineural hearing loss and euthyroid goiter. (Orphanet Rare Disease Ontology, Orphanet_705)
Galactosemias: GALK1, GALT, GALE
SECKEL SYNDROME 4: CPAP
5q- syndrome: RPS14, IRF1
Neuroacanthocytosis: VPS13A, XK
Trichotillomania: SLITRK1, HOXB8
  An impulse control disorder that involves the uncontrollable plucking of ones hair. (Human Disease Ontology, DOID_0050587)
Al Awadi syndrome: WNT7A
Yellow Nail Syndrome: FOXC2
  A syndrome that is characterized by an accumulation of protein-rich fluid (lymph) in the soft layers of tissue under the skin resulting in pleural effusions, lymphedema (due to lymphatic hypoplasia) and yellow dystrophic nails hat lack a cuticle, grow slowly, and are loose or detached. (Human Disease Ontology, DOID_0050468)
Graves Ophthalmopathy: SCD, PTGS2
Hallermann's Syndrome: GJA1
  A syndrome that affects growth, cranial development, hair growth and dental development. (Human Disease Ontology, DOID_4534)
Bartter Syndrome: CLCNKB, REN, KCNJ1, SLC12A1, AGT
  Bartter syndrome is a group of rare renal tubular disease characterized by impaired salt reabsorption in the thick ascending limb of Henle's loop and clinically by the association of hypokalemic alkalosis, hypercalciuria/nephrocalcinosis, increased levels of plasma renin and aldosterone, low blood pressure and vascular resistance to angiotensin II. (Orphanet Rare Disease Ontology, Orphanet_112)
Sclerosteosis: SOST
  A hyperostosis characterized by excessive bone formation most prominent in the skull, mandible, clavicle, ribs and diaphyses of long bones; bone formation occurs throughout life. (Human Disease Ontology, DOID_0060251)
Desmosterolosis: DHCR24
  Desmosterolosis is a very rare sterol biosynthesis disorder (see this term) characterized by multiple congenital anomalies, failure to thrive and intellectual disability, with elevated levels of desmosterol. (Orphanet Rare Disease Ontology, Orphanet_35107)
Frontotemporal Lobar Degeneration: CHMP2B, SIGMAR1, TARDBP, GRN, TMEM106B
  A basal ganglia disease characterized by progressive neuronal loss predominantly involving the frontal and/or temporal lobes of the brain resulting in a gradual and progressive decline in behavior or language. (Human Disease Ontology, DOID_9255)
Tukel syndrome: TUKLS
Mungan Syndrome: RAD21
Craniofacioskeletal Syndrome: CFSS
Romano-Ward Syndrome: KCNQ1
  An autosomal genetic disease that is characterized by delayed repolarization of the heart following a heartbeat increases the risk of episodes of torsade de pointes (TDP, a form of irregular heartbeat that originates from the ventricles). (Human Disease Ontology, DOID_2843)
Wolfram Syndrome 2: CISD2

Collection: CTD Gene-Disease Associations
